Disease: Social Anxiety
Species: Homo sapiens
Database: DisGeNET, all sources
UMLS: C0424166
Class: Mental or Behavioral Dysfunction

Score below 0.1, mostly text-mined (57):
- SLC6A4 (solute carrier family 6 member 4)
- FMR1 (fragile X messenger ribonucleoprotein 1)
- OXTR (oxytocin receptor)
- OPN1SW (opsin 1, short wave sensitive)
- GTF2I (general transcription factor IIi)
- ALB (albumin)
- CD5L (CD5 molecule like)
- CD69 (CD69 molecule)
- CYP2D6 (cytochrome P450 family 2 subfamily D member 6 (gene/pseudogene))
- DLG4 (discs large MAGUK scaffold protein 4)
- DNMT1 (DNA methyltransferase 1)
- DNMT3B (DNA methyltransferase 3 beta)
- ELK3 (ETS transcription factor ELK3)
- STX2 (syntaxin 2)
- GGT1 (gamma-glutamyltransferase 1)
- GRN (granulin precursor)
- GRM5 (glutamate metabotropic receptor 5)
- GRM7 (glutamate metabotropic receptor 7)
- HDAC2 (histone deacetylase 2)
- NRG1 (neuregulin 1)
- MAP2 (microtubule associated protein 2)
- MECP2 (methyl-CpG binding protein 2)
- MVD (mevalonate diphosphate decarboxylase)
- GADD45B (growth arrest and DNA damage inducible beta)
- NPY (neuropeptide Y)
- NPY2R (neuropeptide Y receptor Y2)
- OPRK1 (opioid receptor kappa 1)
- OXA1L (OXA1L mitochondrial inner membrane insertase)
- OXT (oxytocin/neurophysin I prepropeptide)
- RGS2 (regulator of G protein signaling 2)
- TSPAN31 (tetraspanin 31)
- SMS (spermine synthase)
- SYN1 (synapsin I)
- SYP (synaptophysin)
- HNF1B (HNF1 homeobox B)
- TSC2 (TSC complex subunit 2)
- BEST1 (bestrophin 1)
- RECQL4 (RecQ like helicase 4)
- TBX4 (T-box transcription factor 4)
- HDAC6 (histone deacetylase 6)
- KDM5B (lysine demethylase 5B)
- METAP2 (methionyl aminopeptidase 2)
- KAT7 (lysine acetyltransferase 7)
- CORO1A (coronin 1A)
- SEPHS1 (selenophosphate synthetase 1)
- PDSS1 (decaprenyl diphosphate synthase subunit 1)
- NANS (N-acetylneuraminate synthase)
- ENOSF1 (enolase superfamily member 1)
- KMT2C (lysine methyltransferase 2C)
- ZBP1 (Z-DNA binding protein 1)
- EBPL (EBP like)
- PPP1R9B (protein phosphatase 1 regulatory subunit 9B)
- ARSI (arylsulfatase family member I)
- GGTLC5P (gamma-glutamyltransferase light chain 5 pseudogene)
- GGTLC3 (gamma-glutamyltransferase light chain family member 3)
- GGT2P (gamma-glutamyltransferase 2, pseudogene)
- GGTLC4P (gamma-glutamyltransferase light chain 4 pseudogene)
